# regulation of integrin-mediated signaling pathway

Organism: Gallus gallus
Source: Gene Ontology annotations
Aspect: biological process
Evidence codes: IEA electronic annotation

Any process that modulates the frequency, rate or extent of integrin-mediated signaling pathway.

Genes annotated directly (1):
- ITGB1BP1 (integrin subunit beta 1 binding protein 1): involved in, IEA

Further genes annotated to more specific terms (8):
EMP2, A0A1L1RJB9, A0A8V0YKL7, LIMS2, PHACTR4, LIMS1, A0A8V0ZTF3, CD63

Identifier: GO:2001044
Synonyms: regulation of integrin-mediated signalling pathway
Parent terms: is a regulation of signal transduction
Regulates: regulates integrin-mediated signaling pathway
Child terms with annotated genes: negative regulation of integrin-mediated signaling pathway (1); positive regulation of integrin-mediated signaling pathway (7)
